cytoplasm
Pseudomonas aeruginosa PAO1, Gene Ontology annotations

The contents of a cell excluding the plasma membrane and nucleus, but including other subcellular structures.

Identifier: GO:0005737
Parent terms: is a cellular anatomical structure; part of intracellular anatomical structure
Child terms with annotated genes: cytosol (662); acetolactate synthase complex (7); carbamoyl-phosphate synthase complex (1); acetyl-CoA carboxylase complex (4); phenylalanine-tRNA ligase complex (1); sulfate adenylyltransferase complex (ATP) (1); glycolate oxidase complex (1); imidazoleglycerol-phosphate synthase complex (2); type I site-specific deoxyribonuclease complex (1); anaerobic ribonucleoside-triphosphate reductase complex (2); urease complex (1); tricarboxylic acid cycle heteromeric enzyme complex (4); signal recognition particle (1); phosphopantothenoylcysteine decarboxylase complex (1)
Aspect: cellular component
Further genes annotated only to more specific terms: 428
Evidence codes: EXP inferred from experiment; IBA biological aspect of ancestor; IDA direct assay; IEA electronic annotation; ISS sequence or structural similarity

Genes annotated directly (25):
- PA0087 (hypothetical protein): located in, EXP PMID:21873404; IEA
- pvdA (L-ornithine N5-oxygenase): located in, IDA PMID:18757814; IDA PMID:22498339
- bfrA (bacterioferritin): located in, EXP PMID:35327558; EXP PMID:7998985; IEA
- pqsB (hypothetical protein): located in, EXP PMID:24239007; IEA
- fimL (hypothetical protein): located in, EXP PMID:27145134; IEA
- exsC (exoenzyme S synthesis protein ExsC): located in, EXP PMID:15225323; IEA
- pilB (type 4 fimbrial biogenesis protein PilB): located in, EXP PMID:15659660; IEA
- hemN (oxygen-independent coproporphyrinogen-III oxidase): is active in, IBA | located in, IEA; ISS
- pilT (twitching motility protein PilT): located in, EXP PMID:15659660; IEA
- PA0259 (hypothetical protein): located in, EXP PMID:31231326; IEA
- ndk (nucleoside diphosphate kinase): is active in, IBA | located in, EXP PMID:8606147; IEA
- bfrB (bacterioferritin): located in, EXP PMID:35327558; EXP PMID:7998985; IEA
- acnA (aconitate hydratase): located in, ISS PMID:12486059
- pqsC (hypothetical protein): located in, EXP PMID:24239007; IEA
- pheA (bifunctional chorismate mutase/prephenate dehydratase): is active in, IBA | located in, IEA; ISS
- clpV1 (secretion protein ClpV1): located in, EXP PMID:16763151; IEA
- wbpZ (glycosyltransferase WbpZ): located in, IDA PMID:23664878; IEA
- rhdA (thiosulfate:cyanide sulfurtransferase): located in, EXP PMID:17098912; IEA
- PA1711 (hypothetical protein): located in, EXP PMID:15911752; IEA
- waaP (lipopolysaccharide kinase WaaP): located in, EXP PMID:11741974; IEA
- pilM (type 4 fimbrial biogenesis protein PilM): located in, EXP PMID:19857645; IEA
- rhlR (transcriptional regulator RhlR): located in, EXP PMID:12657054; IEA
- pvdQ (acyl-homoserine lactone acylase PvdQ): located in, IDA PMID:22498339
- pilU (twitching motility protein PilU): located in, EXP PMID:15659660; IEA
- pscE (type III export protein PscE): located in, EXP PMID:16115870; IEA

Genes annotated directly: located in, IEA (472):
accA, accD, aceK, ackA, acpP, aer2, ahpC, alaS, amgR, ampD, ampR, apt, arcA, arcB, arcC, argA, argB, argC, argE, argF, argG, argH, argJ, aroB, aroK,
aruC, aspS, atoB, atsA, bfmR, bioA, bioD, cdhA, cheB3, cheY, cheZ, chpA, chpB, chpD, clpP1, cmk, coaD, coaE, cobC, cobN, cobO, crc, creB, cspA, cspD,
cueR, cysE, cysH, dapA, dapB, dapD, dapF, ddlA, ddlB, dht, dinB, dksA, dnaA, dnaE, eno, epd, era, etfA, etfB, fabA, fabB, fabH, fabZ, fadA, fdhE,
ffh, fimW, fliA, fliI, folD, frr, fruI, ftsJ, ftsY, fumC1, fumC2, fur, fusA1, fusA2, gap, gatA, gcp, gidA, glcB, glgP, glk, glmS, glmU, glnS, glpD,
gltA, gltR, gltX, glyA1, glyA2, glyA3, glyQ, glyS, gpsA, groEL, groES, grpE, gyrB, hemE, hemH, hemL, hisA, hisB, hisE, hisF1, hisF2, hisG, hisH1, hisH2, hisI,
hisS, hslU, htpG, hutH, hutI, hutU, ileS, ilvH, infA, infC, iscS, ispA, katE, kdpD, kdpE, kdsA, kdsB, ksgA, ldcA, lecA, leuA, leuB, leuS, lipA, lipB,
lon, lpd3, lpdG, lpdV, lpxA, maiA, mdcC, metG, metK, metR, metXS, mfd, mobA, mreB, murA, murB, murC, murD, murE, murF, nadA, nagZ, nirF, nirQ, ntrB,
ntrC, nusA, obg, ogt, ohrR, orn, ospR, PA0006, PA0017, PA0173, PA0177, PA0178, PA0354, PA0404, PA0419, PA0428, PA0439, PA0456, PA0484, PA0525, PA0564, PA0589, PA0600, PA0669, PA0686,
PA0779, PA0848, PA0868, PA0916, PA0929, PA0942, PA0961, PA1009, PA1122, PA1125, PA1129, PA1157, PA1159, PA1189, PA1192, PA1197, PA1209, PA1261, PA1292, PA1346, PA1458, PA1459, PA1527, PA1533, PA1563,
PA1564, PA1579, PA1616, PA1619, PA1663, PA1697, PA1702, PA1789, PA1792, PA1821, PA1839, PA1869, PA2106, PA2164, PA2345, PA2449, PA2452, PA2473, PA2479, PA2511, PA2564, PA2575, PA2580, PA2605, PA2606,
PA2607, PA2608, PA2627, PA2696, PA2806, PA2840, PA2940, PA2953, PA2972, PA3017, PA3019, PA3023, PA3026, PA3048, PA3088, PA3139, PA3198, PA3204, PA3263, PA3326, PA3454, PA3471, PA3529, PA3533, PA3568,
PA3589, PA3616, PA3638, PA3680, PA3685, PA3760, PA3806, PA3817, PA3840, PA3849, PA3898, PA3980, PA3981, PA3982, PA4004, PA4005, PA4070, PA4094, PA4128, PA4172, PA4279, PA4328, PA4330, PA4388, PA4421,
PA4422, PA4425, PA4461, PA4466, PA4473, PA4478, PA4543, PA4595, PA4617, PA4627, PA4672, PA4746, PA4774, PA4832, PA4936, PA4939, PA4948, PA4950, PA4952, PA4983, PA5027, PA5064, PA5071, PA5080, PA5127,
PA5178, PA5180, PA5198, PA5201, PA5227, PA5275, PA5289, PA5298, PA5342, PA5349, PA5357, PA5536, panC, panD, parR, pcaB, pdxA, pdxB, pdxJ, pepP, pfeR, pgi, pgk, pgm, pheT,
phhC, phhR, phoB, pilR, plcR, plsX, pmbA, pmpR, pmrA, pnp, ppa, ppiB, ppiC1, ppiC2, pqqF, pqsD, prfA, prfB, prfC, prmA, proA, proB, proC, proS, prpC,
pscG, pscL, pta, ptsN, ptsP, purM, pyrD, pyrH, queA, rbfA, rbsK, recA, recF, rhl, rimI, rimM, rmf, rnc, rnd, rnhA, rnhB, rnr, rpe, rplL, rplR,
rplU, rpmG, rpmJ1, rpoD, rpoH, rpoS, rpsE, rpsF, rpsH, rpsI, rpsJ, rpsO, rpsP, rpsS, rsmA, rsmG, rtcA, rubA1, rubA2, ruvA, ruvB, ruvC, sahH, secA, secB,
selA, selB, serS, slyD, smpB, sodB, speE, sss, sth, surE, tal, thiG, thiI, thrS, thyA, tig, tpiA, tpm, trmD, trmU, trpS, trxB1, trxB2, tsf, tufA,
typA, tyrS1, tyrS2, ung, ureA, ureB, ureC, ureD, ureE, ureF, ureG, uvrA, uvrB, uvrC, uvrD, valS, wspD, xerD, xseA, xseB, xthA, xylS

Genes annotated directly: is active in, IBA (174):
PA2297, algG, selD, PA2821, purF, PA4186, PA1878, PA3327, PA1221, katA, PA4863, PA0394, PA2725, PA2317, purN, cysK, tauD, PA0194, PA2827, PA5547, PA1565, trpB, PA2693, PA1187, pykA,
dauB, lpxC, PA0879, PA2371, PA1960, folX, PA2330, PA1623, PA4131, PA4548, PA4445, PA3741, PA5237, PA4631, PA2310, thrH, PA4840, PA2943, PA0254, PA1655, dnaG, pykF, PA0366, PA2324, PA0344,
PA3969, folB, PA1831, mqoA, speC, sodA, PA5532, PA2104, katB, sspA, PA2945, PA5343, PA4539, PA1267, PA2610, msrA, carB, PA1033, cysM, pvdD, metY, PA1631, moeA2, PA1752, recQ,
bcp, folE2, wbpK, PA3373, PA1662, PA0399, PA1535, PA2535, moeB, PA5228, gshB, pyrE, pvdF, apaH, PA2794, PA5371, PA2815, PA1551, metZ, pchF, PA4960, PA1918, rimK, PA2776, tgt,
PA2346, pvdJ, PA0193, PA2347, PA4673, parC, fdx1, PA2831, PA5519, carA, ribE, PA1567, PA2325, PA3087, PA5309, birA, PA1185, nosD, folC, hcnC, PA0534, PA1766, trxA, PA3886, rppH,
PA4604, PA5084, pslM, mqoB, PA0400, PA4994, PA0401, PA3424, iscA, PA1028, PA5433, PA3345, alkA, PA2813, PA2719, moeA1, PA2502, PA4991, PA3365, clpA, dadA, folE1, tmk, PA1499, ambB,
PA1750, PA1466, PA3248, PA3295, ibpA, PA2353, PA2103, pyrQ, PA1089, PA4908, PA0168, PA1280, PA0656, dauA, PA0459, PA2550, PA4995, pyrC, PA4435, PA0449, hpcG, fhp, mpl, glgB

Genes annotated directly: is active in, IBA | located in, IEA (53):
- aat (leucyl/phenylalanyl-tRNA--protein transferase)
- adk (adenylate kinase)
- argS (arginine--tRNA ligase)
- atuD (citronellyl-CoA dehydrogenase)
- cafA (cytoplasmic axial filament protein)
- clpB (chaperone protein ClpB)
- cysS (cysteine--tRNA ligase)
- dnaJ (molecular chaperone DnaJ)
- efp (elongation factor P)
- fbp (fructose-1,6-bisphosphatase)
- ftsZ (cell division protein FtsZ)
- gmk (guanylate kinase)
- grx (glutaredoxin)
- gyrA (DNA gyrase subunit A)
- hemC (porphobilinogen deaminase)
- hemF (coproporphyrinogen III oxidase)
- hslO
- hslV (ATP-dependent protease peptidase subunit)
- infB (translation initiation factor IF-2)
- iscU (scaffold protein)
- kynU (kynureninase KynU)
- lysS (lysine--tRNA ligase)
- nadE (NAD synthetase)
- napD (nitrate reductase biosynthesis protein NapD)
- napF (ferredoxin protein NapF)
- PA0022 (threonylcarbamoyl-AMP synthase)
- PA0386 (coproporphyrinogen III oxidase)
- PA0486 (serine/threonine protein kinase)
- PA1061 (hypothetical protein)
- PA1135 (molecular chaperone Hsp31/glyoxalase)
- PA1598 (3-methyl-2-oxobutanoate hydroxymethyltransferase)
- PA1683 (methylthioribulose-1-phosphate dehydratase)
- PA2618 (arginyl-tRNA--protein transferase)
- PA3247 (aminopeptidase)
- PA3456 (tRNA 5-methylaminomethyl-2-thiouridine biosynthesis bifunctional protein MnmC)
- PA4420 (S-adenosyl-methyltransferase MraW)
- PA4438 (hypothetical protein)
- PA4943 (GTP-binding protein)
- PA5079 (D-tyrosyl-tRNA(Tyr) deacylase)
- PA5567 (tRNA modification GTPase TrmE)
- panB2
- pckA (phosphoenolpyruvate carboxykinase)
- pcm (protein-L-isoaspartate O-methyltransferase)
- pepA (leucyl aminopeptidase)
- pheS (phenylalanine--tRNA ligase subunit alpha)
- prs (ribose-phosphate pyrophosphokinase)
- purA (adenylosuccinate synthetase)
- purL (phosphoribosylformylglycinamidine synthase)
- rne (ribonuclease E)
- rpoA (DNA-directed RNA polymerase subunit alpha)
- serC (3-phosphoserine/phosphohydroxythreonine aminotransferase)
- soxB (sarcosine oxidase subunit beta)
- upp (uracil phosphoribosyltransferase)

Genes annotated directly: is active in, IBA | located in, ISS; IEA (6):
- glnA (glutamine synthetase)
- rimJ (ribosomal protein alanine acetyltransferase)
- gor (glutathione reductase)
- phoU (phosphate uptake regulatory protein PhoU)
- panE (2-dehydropantoate 2-reductase)
- PA3818 (type III secretion system regulator SuhB)

Genes annotated directly: located in, ISS; IEA (5):
dnaN, nadB, PA0760, PA2212, rluD
